# Plag1 (pleiomorphic adenoma gene 1)

Organism: Mus musculus
Source: DoRothEA, low-confidence levels D and E
Confidence scale: A (highest, curated) to E (lowest, predicted from motifs or co-expression)

Confidence E, positive mode of regulation (551):
1700024G13Rik, 2300002M23Rik, 4933430I17Rik, Aamdc, Abca5, Abcc6, Abcc8, Abhd8, Abi2, Abr, Abtb3, Acadl, Ache, Actn1, Adamts18, Add3, Adgrl3, Adprs, Adra1d, Adss1, Agap2, Agap3, Akap9, Aldh1b1, Aldh3b2,
Aldh3b3, Alg10, Alg6, Alox15, Amer3, Ampd2, Ank3, Ankrd37, Ankrd46, Ankzf1, Anp32b, Anxa5, Ap1g2, Apbb1, Arhgap12, Arhgap19, Arhgap22, Arhgap40, Arhgef1, Arhgef16, Arhgef17, Arid4b, Armcx1, Arpc1b, Asb1,
Asb3, Astl, Atf7ip2, Atp8b2, AU040320, Auh, B3galnt1, B3gnt7, Bace2, Bahd1, Baiap2l2, Baiap3, Bap1, BC055324, Bdnf, Bicra, Bivm, Bmf, Brd1, Brwd1, Brwd3, Bub1, Ca4, Cabp7, Cacna1f,
Cacna2d2, Camta1, Capn12, Carmil3, Castor1, Cbx3, Ccdc152, Ccdc181, Ccdc28a, Ccl28, Ccsap, Cd274, Cd83, Cdc25a, Cdc42bpb, Cdca5, Cdh15, Cdk18, Cdk5rap3, Cdsn, Cecr2, Cenpc1, Cep126, Cep57, Cerk,
Cers1, Cfap43, Cfap45, Cfap70, Chchd7, Chd2, Chd7, Chst9, Cimip1, Clec2d, Clec2e, Clec2g, Clec2h, Clec2i, Clec4f, Clhc1, Clic1, Clic5, Cnih2, Cnn2, Cnn3, Cnot6l, Cntn3, Col18a1, Col2a1,
Col4a5, Coro2b, Cox14, Cox4i2, Cpeb1, Cplane1, Cpne5, Cpsf4l, Cpt1a, Crabp1, Creb3, Crip1, Crip2, Crlf1, Crot, Cryab, Cul5, Cxxc4, Cyp2r1, Cyp2w1, D430041D05Rik, Dact2, Dbndd1, Dcaf10, Dcaf15,
Dclre1c, Dcp2, Ddr1, Dennd10, Depp1, Dgkd, Dlgap4, Dmkn, Dmtn, Dnajc22, Dnmt3l, Dok5, Dpep1, Dpf3, Dppa2, Drc4, Eea1, Eefsec, Efhc1, Egln2, Eif1, Emilin3, Enkd1, Eno2, Eola1,
Epg5, Epha4, Epha5, Ephb2, Ercc5, Erlec1, Ermard, Ermardl2, Etaa1, Ext1, Eya4, Fah, Fam111a, Fam171a2, Fam193b, Fam47e, Fam76b, Fancl, Fblim1, Fbln2, Fbrs, Fbxo3, Fbxw7, Fchsd1, Fgf17,
Fkbp2, Fkbp8, Flywch1, Fn3k, Fosb, Foxp3, Frmd5, Furin, Fyb1, Gabrb2, Galnt14, Galnt7, Gata2, Gatad1, Gcc2, Gck, Gdf1, Gfi1b, Ggps1, Gipc1, Gmeb2, Gpbp1, Gpc3, Gpm6a, Gpr108,
Gramd1c, Gria2, Grik2, Gsap, Hars1, Haus4, Hdac10, Hes6, Hmbox1, Hmgb2, Hnrnpa2b1, Hpcal4, Hrk, Hspb2, Htra1, Ica1l, Icosl, Ift172, Igf2, Inpp5j, Insrr, Iqsec2, Jmjd4, Josd1, Kat7,
Kcnh8, Kcnmb3, Kif7, Klhl24, Klk10, Krt8, L3mbtl1, Lamp2, Large2, Lcn12, Lcn2, Ldhb, Letm1, Lgals1, Lgi4, Lhpp, Lif, Lims2, Lmna, Lonrf1, Loxhd1, Lrfn3, Lrp2bp, Lrp8, Lzts2,
Magi2, Man2a1, Manba, Map3k1, Map3k11, Map7d1, Mapk11, Mboat2, Mbtd1, Mccc1, Mcee, Mdga1, Mex3a, Mfap2, Mib2, Mindy2, Mmd2, Morn3, Mpz, Mrgprf, Msantd1, Msi2, Mtf2, Muc4, Mxd3,
Myo7a, Myom3, Mzb1, Naa16, Ndrg2, Ndufa10, Nemp2, Neurl4, Nfkbib, Niban2, Nkg7, Nktr, Nlrp1a, Nlrp1b, Nova1, Npas2, Nptx2, Nr4a2, Nrde2, Nwd2, Odf2l, Oga, Ogt, Opa3, Opn1mw,
Osgin1, Ovol2, Padi4, Pcdh9, Pcmtd1, Pcnx2, Pdcd11, Pde3a, Pde7a, Pdp1, Penk, Pex1, Pgghg, Phf21a, Phox2b, Phpt1, Piezo1, Pik3ap1, Pik3ip1, Pik3r5, Pkn1, Plcb4, Pld6, Plekha5, Plekha7,
Plekhg3, Plekhg5, Plekhh1, Plekhn1, Plpp7, Plppr3, Pml, Pnisr, Poc1b, Podn, Ppm1l, Ppp1r9a, Ppp2r5b, Ptar1, Ptgfrn, Ptpn2, Ptpn5, Ptprg, Ptprn, Puf60, Qsox2, R3hcc1, R3hcc1l, Rab11fip4, Rab5b,
Radx, Ralgps1, Ranbp10, Rbm11, Rbm33, Rcan3, Rcor3, Recql5, Relch, Reps1, Rfx3, Rgs11, Rhbdf1, Ric3, Rims3, Rnaset2a, Rnaset2b, Rnf43, Rps27a, Rsph6a, Rtel1, Rttn, Samd12, Sbno2, Scfd1,
Scnn1g, Scrib, Scrt1, Sdc1, Sdk1, Selenov, Sema4g, Sepsecs, Septin9, Serpina10, Sesn1, Sesn3, Sf3b1, Sf3b4, Sgk2, Sh3bp2, Sh3rf1, Sh3tc1, Sh3yl1, Shank1, Shank2, Shroom2, Siglec1, Sik3, Slc12a4,
Slc12a6, Slc12a7, Slc18b1, Slc19a1, Slc22a15, Slc23a1, Slc25a36, Slc44a1, Slc4a5, Slc68a1, Slc75a1, Slfnl1, Smarca4, Smarcd1, Smtn, Snx25, Sox13, Spata6, Spef2, Spice1, Sprn, Srf, Srrm3, Srsf1, Ssbp3,
St3gal6, Stoml1, Stox2, Stra6, Stx11, Stx16, Syce1, Syce1l, Syce3, Sycp2, Synpr, Syt2, Tamalin, Tbcc, Tes, Th, Tmcc2, Tmem167b, Tmem210, Tmem243, Tmem9b, Tnfrsf13c, Tnfrsf18, Tnk2, Tnrc6b,
Topaz1, Tppp3, Trafd1, Trhde, Trim29, Trim44, Trim52, Trim8, Trp53, Trp53inp1, Tsc2, Tsnaxip1, Ttc13, Ttc17, Ttc39a, Ttll3, Tubb3, Tube1, Tubgcp6, Twist2, Ubxn7, Unc13d, Unc5c, Usp16, Vangl2,
Vasp, Vezf1, Vgll2, Vldlr, Vpreb3, Vps13c, Vps26a, Vstm5, Was, Wbp2nl, Wdr17, Wdr19, Wdr37, Wdr54, Wfdc12, Wnk2, Wnt5a, Wnt5b, Xiap, Xlr5a, Xlr5b, Xlr5c, Xrcc1, Yaf2, Ywhae,
Ywhag, Ywhaz, Zbtb37, Zbtb7b, Zc2hc1a, Zc3h6, Zdhhc11, Zfp108, Zfp109, Zfp114, Zfp235, Zfp334, Zfp457, Zfp595, Zfp61, Zfp639, Zfp711, Zfp738, Zfp821, Zfp93, Zfp953, Zkscan1, Zmat1, Zmiz2, Zscan25,
Zup1
